Organism: Xenopus tropicalis
Source: Gene Ontology annotations
Aspect: cellular component
Evidence codes: IBA biological aspect of ancestor

Genes annotated directly: is active in, IBA (12):
- kctd12 (potassium channel tetramerization domain containing 12)
- kctd16 (potassium channel tetramerization domain containing 16)
- kctd8 (potassium channel tetramerization domain containing 8)
- nrxn1 (neurexin 1)
- nrxn2 (neurexin 2)
- nrxn3 (neurexin 3)
- ntm (neurotrimin)
- otof (otoferlin)
- stx1b (syntaxin 1B)
- stx2 (syntaxin 2)
- XB5843935 (provisional ortholog of potassium channel tetramerization domain containing 12)
- znf385b (zinc finger protein 385B)

GO term: presynaptic active zone membrane
The membrane portion of the presynaptic active zone; it is the site where docking and fusion of synaptic vesicles occurs for the release of neurotransmitters.
Identifier: GO:0048787
Synonyms: active zone plasma membrane; active zone pre-synaptic plasma membrane; active zone presynaptic plasma membrane; pre-synaptic active zone membrane
Parent terms: is a synaptic membrane; part of presynaptic membrane; part of presynaptic active zone
